Organism: Homo sapiens
Source: KEA3, GTEx.coexp library
Content: genes co-expressed with the kinase across GTEx samples

Co-expressed genes (300):
TSPAN12, BBX, ZNF117, ACKR5, ZNF275, ECE1, RBBP7, ADGRV1, BABAM2, ITGA9, CLCN7, SMARCA5, FBXL7, DDR2, MS4A7, FAM13B, C8orf33, AKT3, DDX5, TMEM47, C1QA, CILK1, LRMDA, MCAM, AOX1,
USP35, GNPTG, CAMK1, HIP1, ASB4, SULT2A1, ZNF641, PTPRG, TPD52L1, ACCS, MS4A6A, APOE, TPP1, CCN3, ZSWIM5, BORCS7, L3MBTL3, BST2, SMIM10, CARMIL1, ZMYM3, FPR3, EPHX1, CTSA, GATA6,
CMKLR1, VSTM4, KIAA1958, ANKDD1A, RENBP, MED12, SEMA6A, FCHSD2, JADE3, CYB561A3, RDX, PIK3C2A, ARFGAP3, SIGLEC1, KCNK3, NR5A1, ALAS1, DHCR24, SPART, MS4A4E, AS3MT, CYP11B1, GOLM2, VCAM1, SCPEP1,
CYP11A1, LRRN3, RAB31, CYB5B, CNOT8, CSF1R, FBXO9, TNS1, C1QTNF1-AS1, RMDN2, PLEKHA3, PSAP, NCBP2L, FGF13-AS1, RIMS2, ACTA2, ZNF75D, IDH1, ADRA2C, PTTG1IP, TCEAL4, LETR1, ZBTB40, SGCE, ROCK1,
SOAT1, SH3BGRL, ACSS3, SLCO2B1, SAMHD1, ZNF449, SLC8B1, ZNF280A, LEPROT, ALKAL2, LONP1, RAB5C, TMT1A, PPIAP46, PCED1B, SDK1, AMIGO2, RARRES2, JAK2, SCARB1, MCF2, ZNF503-AS2, TBC1D8B, CD163, OSTM1,
FBXO21, ABCD1, C1RL, PYY2, SAT2, CYP21A2, UROD, TCN2, STAB1, MS4A4A, PABPC5, LINC01852, COQ10B, MRPL33, AKT1, CELA1, TBX3, CTNNAL1, CRTC3, TMBIM4, ANGPTL1, ATL3, P3H2, C2CD2, FDX1,
TK2, CNNM2, VPS11, TMEM138, LINC01778, CD46, ABCB1, NTN4, RGN, C1QC, RERG, KCTD3, C4B, NIT1, TASP1, GSTA3, TBXA2R, SUN2, NR0B1, SLC23A2, LINC00887, MIR497HG, FHL5, SGSH, EVI5,
ITGA1, CSRP2, RSF1, PDGFD, LINC02691, MAN1A1, TTC8, ZNF160, TM7SF2, HDHD3, GSTA1, AKAP10, FADS2, TMEM248, LYVE1, MCOLN3, LPP, CNN3, SREBF1, ARHGEF40, GNS, PHACTR2, SLC16A9, MRAP, VSIG4,
PAPSS2, GSTA4, WHRN, AKR1B1, SIRT1, UBE2H, KLHL4, ABCC3, ABCA1, FDXR, RBPMS-AS1, SLC46A1, GALM, FSTL3, SUSD5, COBLL1, LMOD1, PLTP, MAP3K15, ATP10A, VAPA, TNS2, CREG1, KCNQ1, SMARCA1,
SNTB1, GPR34, TRIB2, PKD2, PPP1R14A, MGARP, CYB5R3, ST3GAL5, CYP17A1, FBLIM1, C1orf54, IGFBP7, SH3PXD2B, DNAI3, IRAG1, GIPC2, BDH2, C6orf89, AVPR1A, NPY5R, RHOB, NPY1R, NTRK3, LMBR1, TCEAL1,
C1QB, TMEM150C, OSBPL9, CTSD, MRPL49, SLC47A1, AMHR2, DLK1, JAZF1, GASK1B, DDB1, UNC5C, RAB20, PBXIP1, CLRN1, SLC40A1, STAR, SPARCL1, COL14A1, SMIM14, LILRB5, HSD3B2, DDX24, COL18A1, KCNJ5,
ZBED10P, MTRNR2L5, SDC3, LINC01807, ITGA8, CERS2, CRYBB1, GHDC, AADAC, SERPINA5, UNC119B, TLN1, IFITM10, FOLR2, TMTC1, PLBD2, MYO7A, GMPR2, ZFHX3, LINC01502, SLC66A3, MAP3K5, CTSO, CREBL2, NHS

Kinase: MERTK (MER proto-oncogene, tyrosine kinase)
